Organism: Homo sapiens
Source: Human Phenotype Ontology gene annotations

Genes with this phenotype in their diseases (1):
- NOG (noggin): multiple synostoses syndrome 1 (OMIM:186500, 1/5)

Phenotype: Proximal 5th toe symphalangism
Bony fusion at the proximal interphalangeal joint of the fifth (little) toe (end-to-end fusion of the proximal and medial phalanx of the fifth toe).
Identifier: HP:0100482
Synonyms: Fused innermost and middle pinkie toe bones; Proximal symphalangism of 5th toe; Symphalangism of the middle and proximal phalanges of the 5th toe
Parent terms: is a Proximal toe symphalangism; is a Fifth toe symphalangism
